Organism: Homo sapiens
Source: TFLink, small-scale evidence

Targets (2):
- BRCA1 (BRCA1 DNA repair associated): inferred by curator [TRRUST]; PMID 29087512, 20877436
- HBB (hemoglobin subunit beta): DNase I footprinting, electrophoretic mobility shift assay, inferred by curator [HTRI]; PMID 1984681, 22900683

Transcription factor: DLX4 (distal-less homeobox 4)
